# PMC7593571-Table 3.XLSX-Supp Table 1-Supp Table 2 TFs Enriched In The Significantly Downregulated Genes Upon anti-VISTA Treatment Followed By Acute LPS Stimulation IRF6

Organism: Homo sapiens
Source: Enrichr library Rummagene transcription factors
Set type: gene sets mined from supplementary tables of open-access papers
Resource: https://rummagene.com/

Genes (17):
- BCL3 (BCL3 transcription coactivator)
- NFKB1 (nuclear factor kappa B subunit 1)
- IRF1 (interferon regulatory factor 1)
- RELA (RELA proto-oncogene, NF-kB subunit)
- EGR1 (early growth response 1)
- IKBKB (inhibitor of nuclear factor kappa B kinase subunit beta)
- JUN (Jun proto-oncogene, AP-1 transcription factor subunit)
- IRF5 (interferon regulatory factor 5)
- IRF8 (interferon regulatory factor 8)
- SPI1 (Spi-1 proto-oncogene)
- REL (REL proto-oncogene, NF-kB subunit)
- PPARA (peroxisome proliferator activated receptor alpha)
- TF (transferrin)
- SP1 (Sp1 transcription factor)
- DAXX (death domain associated protein)
- SMAD7 (SMAD family member 7)
- STAT1 (signal transducer and activator of transcription 1)

Study: PMC7593571
